Candidatus Blochmanniella pennsylvanica str. BPEN: curated Gene Ontology annotations
Source: UniProt-GOA
Evidence codes: ISS sequence or structural similarity

plasma membrane (cellular component, GO:0005886)
- corA (Magnesium transport protein CorA): located in, ISS
